Cell type: Chondrocytes, Knee
Species: Mus musculus
Database: singleCellBase
Papers: Global Gene Expression Analysis Identifies Age-Related Differences in Knee Joint Transcriptome during the Development of Post-Traumatic Osteoarthritis in Mouse
Tissue: Knee

Markers, PMID 31935848 (3):
- Acan (aggrecan)
- Sox9 (SRY (sex determining region Y)-box 9)
- Col2a1 (collagen, type II, alpha 1)
